GO term: glutaminase activity
Species: Rattus norvegicus
Database: Gene Ontology annotations
Description: Catalysis of the reaction: L-glutamine + H2O = L-glutamate + NH4+.
Identifier: GO:0004359
Parent terms: is a hydrolase activity, acting on carbon-nitrogen (but not peptide) bonds, in linear amides
Aspect: molecular function
Evidence codes: EXP inferred from experiment; IBA biological aspect of ancestor; IEA electronic annotation; ISO sequence orthology; ISS sequence or structural similarity; TAS traceable author statement

Genes annotated directly (2):
- Gls (glutaminase): enables, TAS PMID:1918000; EXP PMID:1991024; EXP PMID:22228304; IEA; 3 more
- Gls2 (glutaminase 2): enables, IEA; ISS; IBA; ISO

Genes annotated directly: enables, IEA (4):
Asns, Cad, Qrsl1, Nadsyn1
